NONHSAG042684
Homo sapiens, miEAA, NPInter precursor

microRNAs (3):
- hsa-mir-216b
- hsa-mir-6766
- hsa-mir-32
